# TRAM-dependent toll-like receptor 4 signaling pathway (GO:0035669)

Organism: Homo sapiens
Source: miEAA, GO Annotations indirect mature

microRNAs (20):
hsa-miR-21-5p hsa-miR-31-5p hsa-miR-192-5p hsa-miR-138-2-3p hsa-miR-146a-5p hsa-miR-15b-5p hsa-miR-15a-5p hsa-miR-155-5p hsa-miR-4635 hsa-miR-107 hsa-miR-342-3p hsa-miR-96-5p hsa-miR-30a-5p hsa-miR-215-5p hsa-miR-195-5p hsa-miR-16-5p hsa-miR-1-3p hsa-miR-618 hsa-miR-4709-3p hsa-miR-205-5p
